ANXA7 (Homo sapiens): relations recorded in MSigDB transcription factor motif sets

ANXA7 has its expression controlled by E4F1; JUN; NFE2; PAX4.